Organism: Danio rerio
Source: Gene Ontology annotations
Aspect: cellular component
Evidence codes: IBA biological aspect of ancestor; ISS sequence or structural similarity

Genes annotated directly (3):
- camsap1b (calmodulin regulated spectrin associated protein 1b): colocalizes with, ISS; IBA
- camsap3 (calmodulin regulated spectrin associated protein family member 3): colocalizes with, IBA
- camsap2a (calmodulin regulated spectrin associated protein family member 2a): colocalizes with, IBA

GO term: microtubule minus-end
The end of a microtubule that does not preferentially grow (polymerize).
Identifier: GO:0036449
Synonyms: microtubule minus end
Parent terms: is a microtubule end
